Organism: Homo sapiens
Source: DSigDB
Evidence: approved drug, ChEMBL activity

Targets (1):
- CYP2D6 (cytochrome P450 family 2 subfamily D member 6 (gene/pseudogene)): Potency 125.9 nM; AC50 125.89 nM

Compound: DIPHENIDOL
